GO term: DNA methylation-dependent constitutive heterochromatin formation
Species: Saccharomyces cerevisiae S288C
Database: Gene Ontology annotations
Description: Formation of constitutive heterochromatin by a pathway that includes methylation of genomic DNA such as CpG islands.
Identifier: GO:0006346
Synonyms: DNA methylation-dependent heterochromatin assembly; DNA methylation-dependent heterochromatin formation
Parent terms: is a constitutive heterochromatin formation
Aspect: biological process
Evidence codes: IBA biological aspect of ancestor

Genes annotated directly (2):
- NPL6 (Npl6p): involved in, IBA
- SWP82 (Swp82p): involved in, IBA
